# anatomical structure

Organism: Danio rerio
Source: FishEnrichr library Anatomy GeneRIF
Set type: genes linked to the term through PubMed papers that mention both

Genes (726):
100885853, 114379, 799086, a2m2e, actc2, acvrl1, adrb2a, ak2, akap12b, akt1, alcama, alcamb, aldh8a1, amh, amotl2a, and1, and2, angptl1a, angptl2b, angptl6, anln, anos1b, anxa4, ap1b1, apela,
aplnra, apoa1a, apol1, appa, appb, aqp1a.1, aqp8a.1, arhgap18, arl6, arl6ip1, arnt2, ascl1a, ascl1b, asic2, asic4a, asic4b, atg5, atp1b3a, atp5if1a, atp6v1h, aurkb, avp, b3glcta, bbs9, bcl2l1,
bcl6aa, bhlha15, bhlhe22, bhmt, bmp3, bmp5, bmper, bnip3lb, boc, bptf, brca2, brd2a, bsx, calb2b, calcr, calr, canx, cart1, cart4, casr, cc2d2a, ccdc80, ccnd1, cd2ap, cd36,
cdc42, cdh11, cdh5, cdh7a, cdk4, cdkl1, cdkn1a, cdkn1bb, cdo1, cdon, cdx1a, cdx1b, cebpa, celsr3, cemip2, cetn4, cfdp1, cfl1l, cga, chd7, chm, chodl, chsy1, chuk, cldn5a,
cldnb, cldne, clint1a, clocka, clrn1, cnga2a, cntn1a, cntn2, col12a1a, col14a1a, col2a1a, col4a5, col4a6, cpa5, crabp2a, crabp2b, crb2a, crb2b, crhb, crim1, crip2, crmp1, cryaa, csf3a, csrnp1a,
csrp1a, ctcf, cxcr4b, cyp11a1.1, cyp11a1.2, cyp1a, cyp21a2, cyp26c1, dbx1b, dcaf7, dchs1b, ddc, ddx27, ddx39ab, desi2, diaph2, dio3a, dio3b, dkk1b, dlx5a, dlx6a, dmbx1a, dmbx1b, dmd, dmrta2,
dnd1, dpysl2b, dpysl3, dre-mir-137-1, dre-mir-137-2, dre-mir-143-1, dre-mir-183, dtnba, dusp6, dvl2, dyrk1b, dzank1, dzip1l, e2f1, eaf2, ebf2, eda, edar, edn1, efemp2a, efnb2a, egfl6, egr2b, ehd1b, ehd3,
elmo1, elnb, elocb, elovl4a, elovl4b, emx2, en1a, enc3, epas1b, epb41l5, epcam, epha4a, ephb4a, esr2a, etv4, etv5a, etv5b, exoc5, ext1a, ext1b, ext1c, f3b, fabp2, fabp7a, fam49a,
fat1a, fbl, fbln1, fdx1, fdx1b, fez1, fgf10b, fgf19, fgf23, fgf5, fgfrl1a, fgfrl1b, fli1rs, flt4, foxa2, foxc1a, foxc1b, foxe3, foxg1a, foxi2, foxi3a, foxi3b, foxo3a, foxo3b, frem1a,
frem1b, frem2a, frem2b, frem3, fxyd3, fyna, fzd2, fzd3a, fzd7b, fzd8a, fzd9b, galr2b, gap43, gas7a, gata2a, gata2b, gdf3, gdnfa, get1, gfpt1, gh1, ghrl, ghsra, gja1b, gjd2b,
gli2b, gnat2, gnb5b, gnrh2, gpia, gpib, gpr132b, gpr151, gpx4a, gpx4b, greb1, grhl3, grid2, grk3, grk5, gsdf, gsx1, guca1c, hapln1a, haus3, hcrt, hdac3, heg1, her11, her15.2,
her8a, hes3, hes4, hey2, hhex, hmcn2, hmgcs1, hmmr, hmx4, hnf4a, hoxb1a, hoxd4a, hps5, hsf1, hsf4, hspb12, hspb7, htt, id2a, id3, id4, ifitm1, ifitm5, ift172, ift38,
ift57, ift88, igf1ra, il7r, ildr1b, inaa, iqgap2, irf8, irx1a, irx3a, irx3b, irx4a, isl2a, ism1, itga2b, itgb1a, jag1a, jupa, kank2, kcnb1, kcng4b, kcnh6a, kcnk10a, kcnn1b, kdm6ba,
kdm6bb, kera, kif11, kif3a, kif7, kirrel2, kiss1ra, klf2b, klf7a, klf9, kremen1, krit1, l1camb, lama5, lamb1a, leg1.1, lepa, lepb, lepr, lgr4, lgr6, lhx2b, lhx5, lhx9, lmo4b,
lmx1bb, lnx2a, lnx2b, LOC100331704, LOC101885606, LOC110438496, loxl3b, lpar3, ltbp3, ltk, lum, lurap1, lye, mab21l1, mab21l2, mafba, map1b, map9, mapk1, mapk3, mcoln1a, mcoln1b, mecom, med10, med12,
med24, mef2cb, metap2b, mid1ip1l, mif, mir133b, mir27b, mir9-7, mkxa, mlh1, mmp11a, mmp11b, mmp15a, mmp15b, mmp2, mmp25b, mmp9, mpx, mst1, mtrex, mul2, mustn1a, mvp, mxtx2, mycbp2,
mych, mycn, myd88, myh10, myh7, myh9a, mymk, myo1b, myo1cb, myo1ea, myo5b, myo6b, myod1, myripb, myt1lb, nav3, ncln, ndnl2, ndrg1b, ndrg4, nectin1a, nectin1b, net1, neurog3, nf2b,
nherf1a, ninl, nkx1-2a, nkx1-2b, nkx2.4b, nkx2.7, nlk1, nlk2, nocta, noctb, nol9, nom1, nos2b, noto, npas4l, nphp4, nppa, nppb, npr2, npy, nr0b1, nr1h3, nr2e1, nr2e3, nr2f1a,
nr5a1a, nr5a2, nrarpa, nrarpb, nrp2b, ntf3, ntn1a, ntn1b, ntn2, ntn4, ntrk1, ntrk2a, ntrk3a, numb, nup62l, nxph1, obscna, oc90, oca2, ogg1, olig4, opn1sw2, osbpl2a, osbpl2b, otol1a,
otx1, otx2a, otx2b, p2rx4a, p4ha2, paf1, pak2a, pard3ab, park7, parp3, pax3b, pax4, pax5, pax6b, pax7a, pax7b, pax9, pbx2, pbx4, pcdh17, pcdh18b, pcdh1g18, pdgfra, pdlim7, pdx1,
pdzrn3a, per2, phox2bb, pikfyve, pknox1.2, plcg1, pllp, plxnb2a.1, plxnb2b, plxnd1, pmaip1, pnrc2, poc1b, pomca, ponzr1, popdc2, pou3f2b, ppp1r14aa, prdm12b, prdm5, prkci, prkcz, prkn, prom1b, prox1a,
prp, prrx1b, prune2, ptch1, ptena, ptges, ptgs2a, pth1r, ptk7b, ptpn9a, ptprfa, ptpro, pvalb7, rab8a, rac3b, rag1, rap1b, rax, rb1, rbmx, rbp4, rfng, rho, ripply1, rnf111,
rnf152, rnf2, rnf207b, rnf213a, robo2, robo3, rock2a, rpl36, rpz, rtn4a, rtn4b, runx1, ruvbl1, rxfp1, s100b, sae1, sall4, satb2, scarb2a, scfd1, scinlb, scn1bb, scrib, scube1, scube3,
sec13, sec31a, sec61a1a, sec63, selenon, selp, sema3aa, sema3d, sema4d, septin7b, serpine1, sfrp5, sgca, shbg, shox2, six3b, six6b, slc12a2, slc26a2, slc26a3.1, slc26a4, slc26a6l1, slc2a10, slc2a2, slc3a2a,
slc6a3, slc6a5, slit1a, slit2, smad3b, smarca4a, smoc2, smtlb, smtnl2, snai1a, snapc4, snw1, soat2, sost, sox17, sox18, sox3, sox32, sox4a, sox4b, sox6, sox9a, sp7, sparc, spaw,
spra, spred2b, spry1, srgap2, st3gal7, stac3, stc1, stc1l, stm, stmn2b, stmn4, svep1, tac1, tas1r1, tbx22, tbx2a, tbx6, tcf7, tcf7l1b, tcf7l2, tet3, tfap2c, tgfb1a, tgfb1b, tgfb2,
thbs4b, thpo, tjp1a, tjp2b, tjp3, tlc, tlr1, tlr2, tlr20.2, tlr3, tlr7, tlr8, tmc1, tmc2a, tmem234, tmem67, tmie, tmsb4x, tnfa, tnksa, tnksb, tp63, tpcn2, tph2, traf2a,
trappc11, trpm7, trpv4, tshz1, ttpa, twist2, twist3, ucn1, uhrf1, unc119a1, urb2, urp1, urp2, usp30, usp40, valopa, vcanb, vdra, vdrb, vgll2a, vgll4a, vgll4b, vgll4l, vim, vox,
vps39, vrtn, vsx1, vsx2, wdr81, wnt1, wnt11, wnt2, wnt2bb, wnt4, wnt8-2, wnt8b, wt1b, zbtb16a, zeb1a, zeb1b, zeb2a, zeb2b, zfyve9a, zic2b, zic3, zic4, zmiz2, znf503, znf574,
znfl1
